GO term: SRP-dependent cotranslational protein targeting to membrane, translocation
Species: Xenopus laevis
Database: Gene Ontology annotations
Description: The process during cotranslational membrane targeting wherein proteins move across a membrane. SRP and its receptor initiate the transfer of the nascent chain across the endoplasmic reticulum (ER) membrane; they then dissociate from the chain, which is transferred to a set of transmembrane proteins, collectively called the translocon. Once the nascent chain translocon complex is assembled, the elongating chain passes directly from the large ribosomal subunit into the centers of the translocon, a protein-lined channel within the membrane. The growing chain is never exposed to the cytosol and does not fold until it reaches the ER lumen.
Identifier: GO:0006616
Synonyms: SRP-dependent cotranslational membrane targeting, translocation; SRP-dependent cotranslational protein-membrane targeting, translocation; translocation during SRP-dependent cotranslational protein targeting to membrane
Parent terms: is a intracellular protein transmembrane transport; part of SRP-dependent cotranslational protein targeting to membrane
Aspect: biological process
Evidence codes: IEA electronic annotation

Genes annotated directly: acts upstream of or within, IEA (4):
tram1.L tram1.S tram2.L tram2.S
